# Endothelial cell, Lung, Lung Adenocarcinoma

Organism: Homo sapiens
Source: CellMarker 2.0
Tissue: Lung
Condition: Lung Adenocarcinoma

Marker genes (10):
- CD34 (CD34 molecule): experiment (PMID 30832661)
- CDH5 (cadherin 5): reported as CD144; experiment (PMID 30832661)
- CLDN5 (claudin 5): experiment (PMID 33144684)
- CLDN7 (claudin 7): reported as claudin-1; experiment (PMID 33056994)
- E-cadherin: experiment (PMID 33056994)
- ENG (endoglin): experiment (PMID 30832661)
- PECAM1 (platelet and endothelial cell adhesion molecule 1): reported as CD31; experiment (PMID 16849681, 30832661, 33144684, 34663877); review (PMID 33783985)
- RAMP2 (receptor activity modifying protein 2): review (PMID 33783985)
- TJP1 (tight junction protein 1): reported as ZO-1; experiment (PMID 33056994)
- VWF (von Willebrand factor): experiment (PMID 30832661, 34663877)

Cell Ontology: CL:0000115
Papers: Effect of connective tissue growth factor on hypoxia-inducible factor 1alpha degradation and tumor angiogenesis. Journal of the National Cancer Institute 2006 (PMID 16849681) | Tumor endothelial cell-derived cadherin-2 promotes angiogenesis and has prognostic significance for lung adenocarcinoma. Molecular cancer 2019 (PMID 30832661) | ERO1L promotes IL6/sIL6R signaling and regulates MUC16 expression to promote CA125 secretion and the metastasis of lung cancer cells. Cell death & disease 2020 (PMID 33056994) | Single-cell RNA sequencing reveals heterogeneous tumor and immune cell populations in early-stage lung adenocarcinomas harboring EGFR mutations. Oncogene 2020 (PMID 33144684) | Landscape and dynamics of single tumor and immune cells in early and advanced-stage lung adenocarcinoma. Clinical and translational medicine 2021 (PMID 33783985) | Single-cell RNA sequencing reveals distinct tumor microenvironmental patterns in lung adenocarcinoma. Oncogene 2021 (PMID 34663877)
